PMC7952727-41467 2021 21841 MOESM3 ESM.xlsx-Down-regulation-Gene Names
Homo sapiens, Enrichr library Rummagene signatures

Study: PMC7952727
Set type: gene sets mined from supplementary tables of open-access papers
Resource: https://rummagene.com/

Labelled down (12):
DPYD GALNT14 COBLL1 S100A4 SQSTM1 WDSUB1 AMACR SYNE2 TJP2 MYO18A MKI67 GPX4
